# ABRACL

Organism: Homo sapiens
Source: miEAA, miRTarBase mature

microRNAs (21):
- hsa-miR-145-3p
- hsa-miR-6876-3p
- hsa-miR-548s
- hsa-miR-544b
- hsa-miR-1200
- hsa-miR-4324
- hsa-miR-4781-3p
- hsa-miR-3159
- hsa-miR-378a-5p
- hsa-miR-539-5p
- hsa-miR-5692a
- hsa-miR-626
- hsa-miR-4435
- hsa-miR-4755-3p
- hsa-miR-3187-3p
- hsa-miR-4701-5p
- hsa-miR-588
- hsa-miR-10b-3p
- hsa-miR-145-5p
- hsa-miR-4251
- hsa-miR-4716-5p
